# Myelopathic Muscular Atrophy

Organism: Homo sapiens
Source: DisGeNET, all sources
Class: Disease or Syndrome

Score 0.3 or more (3):
SMN1, SMN2, TRPV4

Score below 0.1, mostly text-mined (4):
STMN1 SNRPN SNURF VAPB

UMLS: C0270765
